Organism: Homo sapiens
Source: GenCC gene-disease validity submissions

Genes (2):
- IFT140 (intraflagellar transport 140): strong (autosomal recessive, Labcorp Genetics (formerly Invitae)) PMID:154653 PMID:22503633; supportive (autosomal recessive, Orphanet) PMID:22503633; definitive (autosomal recessive, G2P) PMID:22503633 PMID:26359340
- IFT172 (intraflagellar transport 172): supportive (autosomal recessive, Orphanet) PMID:24140113

Disease: short-rib thoracic dysplasia 9 with or without polydactyly
Identifier: MONDO:0009964
